Set: PA-TU-8988T
Species: Homo sapiens
Database: Harmonizome dataset COSMIC Cell Line Gene Mutation Profiles
Set type: cell line
Association: gene-cell line associations by mutation of gene in cell line
Measurement: gene mutation by data aggregation

Genes (303):
CCDC88C, GALNT11, NEB, GJB2, NACA, IQGAP2, PODNL1, EMILIN1, TERB1, ISM1, FTMT, NXPE4, IGFN1, CAPN13, ZNF695, CRISP3, CHD5, UGT1A10, FOLH1B, BCORL1, MED16, TTL, HEATR1, KANK3, FN1,
TPO, MIB1, MRAS, RNF38, MYBPC3, HOXA1, MARCHF4, SIGLEC1, ZNF737, IGHV1OR21-1, P2RX2, PPP1R12B, KLK1, MRGPRG, TRPC4, ABCA12, HELZ2, TYRO3, TRHDE, PKHD1, XYLT2, AGFG2, ELL, JCAD, ARHGAP9,
HTT, HMOX2, MATK, NOD2, CDCP2, CHMP4A, TAB2, FAM135B, DGKD, INVS, IRF2, CYP1A2, DMTF1, VIPR2, PDE4D, LRTOMT, GOLGB1, CNTNAP3B, CD69, CYP24A1, ATP1B1, CRB2, EXOC5, SFI1, POM121L12,
TTN, PRR13, TPSG1, AP5Z1, SUCLG1, PPFIA4, PXDN, SNX13, PNPLA7, MYO9A, FAM135A, ZRSR2P1, STAG3, RNF20, NID2, PLXNA2, LRP2, TRIM31, MXRA5, ESYT1, LOXL3, NLRP3, OR8D1, HSP90B1, AHNAK2,
BEND7, IL21R, NADSYN1, SELL, ZNF234, CD22, ITGAD, NUAK1, ADGRF3, CCDC6, GRK7, PRSS38, PANK2, TRIM33, MTPN, MYH11, USP7, MED13L, ADAMTS16, ASIC3, RUNX1T1, MYO1G, GBA1, HDAC5, MPO,
ZNF776, KIF24, SCN10A, AGO3, HUWE1, WDR91, MAP1B, GLRA2, PEX2, ELF4, KCNN3, HTR1E, OR51G1, TRUB1, SALL3, URB2, SMARCA2, OMA1, NIN, PELO, MS4A1, AR, NUP85, EEA1, KIAA0232,
ACTR1B, YME1L1, KIF26B, SLC15A5, ST18, DDX43, PTGES3L-AARSD1, CSPG4, PEX26, PDCD6, KCNC4, NFRKB, ACE, VWA5B2, SLITRK5, GABRA2, LMAN2, CETP, FZD10, EXOC3, TRPS1, MFNG, SLIT1, RGPD4, EFTUD2,
TP53, ATP2B4, NT5C1A, GCN1, FRMPD1, TSC22D1, SLC12A8, DIPK1B, ANKRD36, NDUFB5, FOXK1, EPHB6, PLEC, GGT1, DDX1, RNF43, SYNDIG1, FAM151B, LEPR, ADAMTSL2, ZFP57, BMS1, SNRPE, PVALB, NECAB2,
PIGO, COG5, HLA-B, SLC25A36, BRIP1, HSP90AA1, TMEM176B, PRKAR1A, UBA6, ALOX12B, PLD2, ADAMTS2, ZNF334, ABRAXAS2, COL6A6, TMEM39A, COL16A1, CCNI2, XRCC4, EPG5, ARHGAP31, KIF4B, DGKQ, FLG, DOK5,
AUTS2, PDZRN3, OTULIN, CES5A, FMO2, RAPGEF4, NEXMIF, MYH7B, ALDH1L2, COL23A1, PCDHGB6, SIX4, FOXN3, IRF2BP2, LRIF1, AARSD1, COL9A3, LINC00544, AARS1, COL15A1, RBM19, KBTBD12, GSTA2, JAK3, ZSCAN5DP,
DSTYK, PRDM16, ARID3B, SOX12, ZFHX3, TNFAIP1, CNGA4, PTPRS, SET, ST20, TFIP11, AMER1, PRKCZ, TUBA3C, UNC80, FSD1, LAMC2, TMPRSS5, CENPT, CHD7, KAT7, POU6F1, SPANXN3, CD40LG, GPAA1,
BEND6, TTC14, SGSM2, LGR5, NCOA1, PLXNA4, ID2, RPH3A, KRAS, PCBP2, RNPEP, CBX2, PLB1, GNL3L, MTCL2, NBPF10, SLC16A9, KERA, TRRAP, MEGF11, PCNX1, EDN1, MCM3, NGLY1, PCDHA13,
TMEM132C, APBB2, CFAP36
